Organism: Homo sapiens
Source: DisGeNET, all sources
Class: Disease or Syndrome

Score below 0.1, mostly text-mined (7):
- KRT7 (keratin 7)
- TNF (tumor necrosis factor)
- VDR (vitamin D receptor)
- WRN (WRN RecQ like helicase)
- KL (klotho)
- CHDH (choline dehydrogenase)
- MEG3 (maternally expressed 3)

Disease: Spondylosis
UMLS: C0038019
